RXRB (Homo sapiens): relations recorded in MSigDB transcription factor motif sets

RXRB controls expression of ABCA1 [PMID 10858438, 12359143, 19710929]; ABCG1 [PMID 9034316, 10639163, 11072082, 11162488, 11500512, 15210959 and 9 more]; ACACA; ACER3; ACSL3; ACTA1; ACY1; ADAM9; ADAMTS4; ADD3; ADM; ADNP; AMD1; AMHR2; AMMECR1; APLP2; APOC1 [PMID 12032151]; ARHGAP24; ARHGAP36; ARID4B; ARMC12; ASIC3; ATP1A2; ATP1B1; ATP5MC1.
RXRB controls expression of ATP5MC3; BCL3; BLTP3A; BMI1; BNC2; BZW1; C6orf136; CAMKK2; CD248; CDK17; CHCHD1; CHRFAM7A; CIC; COL11A2; COL1A2; COL4A3; COL4A4; COX11; CPNE1; CRABP2; CTBP2; CX3CL1; CYP2B6; DCLK2; DCUN1D3.
RXRB controls expression of DCX; DDX17; DLG2; DLX1; DMD; DSC1; DTX3; DUSP10; EBF2; EDN1; EIF4G1; ELAVL2; ELAVL4; ELOA2; EML3; ENO2; ERBB3; ERRFI1; ESRRA; EYA1; FAF2; FBXO40; FGF11; FKBP2; FOXD3.
RXRB controls expression of FOXP1; FOXP2; FRMD4A; GAD1; GART; GDNF; GGPS1; GJD2; GLI1; GNB2; GNRHR2; GREM1; GRHL2; GSX1; HDAC4; HMGB1; HOXA3; HOXD4; HRH3; HS3ST3A1; ID2; IL11; IL34; ING2; IP6K2.
RXRB controls expression of ITSN2; JADE2; JARID2; KCND3; KCNQ1DN; KDM3B; KDM6A; KIR3DX1; KLF14; KTN1; LAMA4; LENG9; LHX4; LIN28A; LINC00670; LIPG; LPAR2; LPCAT3; LRP3; LRRC3B; LRRC8D; LY6G5B; MAP1LC3A; MAP3K20; MAP4K4.
RXRB controls expression of MED26; MEIS2; MID1IP1; MIDEAS; MITF; MOV10; MSANTD2; MTRFR; MYH13; MYH6; NACC1; NALF2; NDST3; NDUFS2; NDUFS4; NELL2; NEUROG1; NFKBIA; NIPBL; NKAIN3; NLGN3; NNAT; NOVA1; NPEPPS; NPTX2.
RXRB controls expression of NR1D1; NR2E1; NR5A2; NREP; NRG1; NUFIP2; NXPH4; OAZ2; OBSCN; OGN; OLIG3; OPTN; OTUD7B; PCSK1N; PDGFB; PDGFRL; PEX11B; PGF; PHF12; PIAS1; PIK3AP1; PLAG1; PLEKHA1; PODXL2; POLA1.
RXRB controls expression of POLR2A; POLR3C; POU2AF1; PPARD; PRMT3; PRMT8; PRR11; PRRG4; PRSS27; PTK2B; PTK7; PUM2; PYY; RAB10; RAB6B; RARA; RASGRP2; RASL11B; RB1CC1; RBM39; RCC2; RELA; RELL2; RNF11; RNF145.
RXRB controls expression of RPS6KA5; RREB1; RSBN1; RTL9; SALL2; SCAMP3; SCML1; SEMA6C; SENP1; SGK1; SIK1; SKA2; SLC1A7; SLC6A14; SLC7A9; SON; SOX15; SOX5; SPATA32; SPTB; SRCIN1; SRSF7; STAC2; STAG2; STRADB.
RXRB controls expression of STXBP4; TAF10; TAOK1; TAOK2; TAOK3; TEAD3; TFEB; TGFB3; TGIF2; TGOLN2; TIMM10; TLE6; TM2D2; TMEM125; TMEM135; TMEM187; TOX2; TP53INP2; TRAK2; UBE2D3; UBE2H; UPF2; UQCRC1; URB1-AS1; ZBTB20.
RXRB controls expression of ZBTB21; ZBTB4; ZIC2; ZMYM2; ZMYM3; ZNF213; ZNF385A; ZNF513.
RXRB has its expression controlled by DBP; ELK1; FOXA1; FOXF2; FOXO3; FOXO4; HIF1A; MAZ; MYC; MYCN; NRF1; SP1; TFAP2A; TFAP2C; YY1.